# Familial Ventricular Tachycardia

Organism: Homo sapiens
Source: Rat Genome Database disease ontology annotations
Evidence codes: IAGP association of genotype and phenotype

Genes annotated directly (2):
- GNAI2 (G protein subunit alpha i2): IAGP from OMIM; IAGP from ClinVar PMID:25741868
- RYR2 (ryanodine receptor 2): IAGP from ClinVar PMID:16188589; IAGP from ClinVar PMID:16818210; IAGP from ClinVar PMID:25741868

Identifier: DOID:9007215
Synonyms: familial polymorphic ventricular tachycardia; polymorphic ventricular tachycardia
Parent terms: is a Ventricular Tachycardia
